Disease: bilateral optic nerve hypoplasia
Species: Homo sapiens
Database: Rat Genome Database disease ontology annotations
Description: An optic nerve disease characterized by isolated optic nerve hypoplasia or aplasia that has material basis in heterozygous mutation in the PAX6 gene on chromosome 11p13.
Identifier: DOID:0111531
Synonyms: familial bilateral optic nerve hypoplasia; ISOLATED OPTIC NERVE HYPOPLASIA; isolated optic nerve hypoplasia/aplasia; ONH
Parent terms: is a autosomal dominant disease; is a septooptic dysplasia; is a optic nerve disease
Evidence codes: EXP inferred from experiment; IAGP association of genotype and phenotype

Genes annotated directly (1):
- PAX6 (paired box 6): EXP from CTD; IAGP from ClinVar; IAGP from OMIM; 2 more
